congenital disorder of glycosylation type IIp
Mus musculus, Alliance of Genome Resources disease annotations

A congenital disorder of glycosylation type II that has material basis in an autosomal recessive mutation of the TMEM199 gene on chromosome 17q11.2.

Identifier: DOID:0070268
Synonyms: carbohydrate deficient glycoprotein syndrome type IIp; CDG2P; CDG IIp; CDGIIp; CDG syndrome type IIp; congenital disorder of glycosylation type 2P
Parent terms: is a congenital disorder of glycosylation type II; is a autosomal recessive disease
Evidence codes: IEA electronic annotation

Associated genes (1):
- Vma12 (vacuolar ATPase assembly factor VMA12): implicated via orthology, IEA based on VMA12 (Hsa)
